chronic apical periodontitis
Homo sapiens, Harmonizome dataset DISEASES Text-mining Gene-Disease Association Evidence Scores

Set type: disease
Association: gene-disease associations from automated text-mining of biomedical literature
Measurement: association by text-mining

Genes (15):
SLC52A3, DEFB104B, VPS11, TNFSF11, TNFRSF11B, MDK, CD38, NRG1, CXCL8, VIP, PRF1, B3GAT1, IL1B, CXCL12, FGF2
